Organism: Homo sapiens
Source: Human Protein Atlas

Genes (2):
- CHIA (chitinase acidic)
- CHIT1 (chitinase 1)

Gene class: Chitin degradation
